Gene set: VA-ES-BJ
Species: Homo sapiens
Database: Harmonizome dataset GDSC Cell Line Gene Expression Profiles
Description: disease: carcinoma, epithelioid (bone primary) (Cell Line Ontology, CLO_0009509)
Set type: cell line
Association: gene-cell line associations by differential expression of gene across cell lines
Measurement: gene expression by microarray

High expression (280):
ADGRB3, RYR3, THOC2, SLCO1A2, CABP1, SRSF7, RIC8B, CREB5, SPAG9, USP47, FNDC3B, NBN, PPP1R9A, COBLL1, NLGN1, FRMD4A, CASK, LSAMP, WNT2B, NFAT5, PWP1, HFE, CDC27, SLC17A3, NME5,
N4BP2L2, MAP3K13, SYNE1, PON2, ASXL2, INHBA, IAPP, ABCC9, CSTB, COLEC10, RIPK2, IFT88, KCNJ8, RBKS, OSGIN2, AVPR2, CELA3B, NF1, CARMIL1, PARD3, GDF5, NPC1, PYGO1, SLC17A1, VEZF1,
ESD, STX8, FMNL2, CLDN16, PRKAG2, USP13, SMURF2, HGF, DBI, ADGRG6, AK5, SMARCE1, KL, ZMYM5, MOSPD1, PACRG, LYPLA1, SNX9, SLC39A14, RNF13, FGB, DLGAP1, SCEL, LIPA, MARCHF3,
MATN2, ZFHX4, CCL20, ZNF80, WASHC4, STK39, GNAQ, LOX, CRYM, PLCB4, OGFRL1, GALNT11, TNFAIP6, CEP290, PPM1B, GNAL, RANBP2, SLC4A4, EDA2R, CUL2, CLN5, KCNK3, PROCR, SLC30A1, BBS4,
RAB31, TRIM23, SLC16A4, VCAN, FDXR, BCHE, KCNH1, CCNA1, RASAL2, SPP1, OXR1, ADAMTS5, JADE1, MACF1, LIMS1, SLC2A2, APPBP2, USP16, SLC3A1, DUSP3, PAX6, NRG1, BTC, NRCAM, CCDC40,
IBTK, ZHX3, PSD3, AHI1, THUMPD1, RHOQ, TGFBR3, MPC2, RGS5, FPGT, MORC4, RAB11FIP2, KDELR2, PLEKHA1, GRIA3, DNAJC16, ABCD3, TNIK, CCNT1, GNAT2, RAB3GAP2, CAPZA1, PRP4K, MPPE1, ITPR2,
UBXN4, HOXB8, FSHR, ALDH1A1, MAN2A1, OTUB2, SLC66A3, LAMB1, SLC5A3, UGT2B28, PSG3, PON3, BICC1, SLC17A5, ARL4C, GGT1, CRH, KIAA0408, PTGER2, ADCY8, ZEB1, ARMCX3, HSP90B1, B3GNT4, BTN2A2,
CNTNAP3B, MPZL1, MMP24, AMMECR1, DIXDC1, BEAN1, LRCH1, NPTX1, AKAP3, TRIM38, LPP, GLS, SEPTIN2, VPS35, VCAM1, KCNJ2, TMEM106B, FOXP3, GULP1, GGTLC1, ZNF12, CXCL5, TRPC1, RECQL, RBMS3,
NCOR1, DNAAF11, YPEL5, TRAM1, EFNB3, ACTR2, KCTD12, ZC3HAV1, VCL, ITGB3, BCO1, EREG, MEIS3P1, BPTF, ST7L, DRD3, PAPPA, OSBPL8, ABCC4, DLC1, PDZD7, SACS, ADAMTS9, AGPAT4, SLCO4A1,
LRRN3, UGCG, SNX27, TTC3, SGK2, RAB6B, SLC26A2, SKAP2, DCBLD2, EEA1, FOXL2, MYH1, CD70, RASA1, GALK1, APOL5, GRIN2B, RALA, THBS2, SMAD5, HEMK2, TAF1, ARHGAP26, KIRREL1, ARSJ,
TBX4, PRDM8, HMGN4, CCT6A, KRIT1, YIPF6, IFNAR2, CSPP1, MED1, MYO6, CDSN, ZNF277, KCNJ16, SLC16A10, ZMYND8, EPHA4, PSG6, KCNIP1, SEMA3C, SQOR, SCN9A, OPTN, CAMK2D, CLPS, MYCT1,
MLEC, EIF6, ZBTB38, SEC23IP, KCND1

Low expression (276):
DHX38, PLA2G4B, DGCR2, SZT2, SNRPA1, MARK2, OAZ1, EWSR1, PGGT1B, SETD1B, AKAP8, RHOT2, NXF1, DHX15, RCOR3, SMARCB1, SOX2, PPP3CA, KAT5, AK2, CSK, MAG, RBM4B, MADD, REXO4,
PSMD9, RCE1, DAZAP1, BANF1, FOXO1, ARPC5L, DBP, ZNF576, COX5A, IMP3, KMT5A, INTS3, PHKG2, KLC2, GUF1, SCRIB, MAML1, MAX, SRSF5, RPS6KB2, DOLPP1, RANGAP1, UBAP2L, DNMT1, FZD10,
CDC42EP3, BAG1, MAP3K20, RING1, CDK9, MRPL48, ARFGAP2, HNRNPM, NDUFV1, H2AZ1, ATF6B, POLR2G, SBF1, ZNF552, SRRT, ADAM21, DPF2, LRRC14, ZBTB3, HP1BP3, SEC61B, STS, NXPH4, SLC38A12, TESK1,
SNRPD3, TMEM131L, GSTA1, ELSPBP1, BCKDHA, NAPA, RPLP2, MAN1B1, CDC45, MCC, SNRNP70, TRIM52, UPF1, COA4, TINF2, METTL4, DCAF11, CIZ1, PPIF, MED22, TBC1D22A, SATB1, CHMP4A, PMF1, PTPRM,
TRMT112, CC2D1A, INPPL1, MAPK8IP3, NFKB2, CRTC1, AP2S1, WNT6, FBXO42, PPFIA1, OXCT1, RNF123, YY1AP1, EXOSC2, TRNAU1AP, SF3B4, PMPCA, SSBP3, GPAA1, TBC1D17, ACP2, IMPG2, POLA2, MRPL49, HNRNPH1,
RAE1, YRDC, BRD1, HNRNPR, TAF5L, POLR2A, CTAGE1, CCKAR, GANAB, FASN, NDUFC2, MARK3, ATXN3, H2AX, MRPL34, MAU2, ZNF589, LRP5L, MRPL52, USP20, DEXI, CCNF, AGT, OPRPN, HMGB3P1,
DYSF, MEOX2, ACTR1B, DEAF1, PABPC4, GPNMB, KCTD5, ZNF592, ATP13A1, HPSE, HCG4B, CTPS1, DNAJC11, ZXDC, SCNM1, OAS2, VAC14, HAMP, FZD4, SNRK, MTHFSD, TAF11, CEACAM4, U2AF2, TKFC,
GTPBP2, PANK4, SART1, NFRKB, MUS81, BRF2, FOXA1, VPS52, ALKBH1, TMEM39B, ILF3, ALG3, MKRN3, PRPF31, METTL13, DGCR8, ARFGEF2, SORL1, SNIP1, THTPA, GBF1, CETN1, NSUN5P1, ACSL5, ANAPC2,
CPSF6, POLE3, LETM1, XPO6, INTS5, HCLS1, DDB1, PNKP, ATF4, HTT, LCP2, HNRNPDL, PRPF4, TIMM10, ELOA2, CHKA, SLC31A1, ANKS1A, MEF2B, ISG20L2, RPL8, H2AC17, UBAP1, DOHH, NFYC,
KLF13, CLK3, SLC43A1, FRS3, ZNF142, GABPB2, GPR19, MYH9, SGF29, GPN2, H1-10, IGLJ3, TRIB2, MAN2A2, MAEA, CEP85, S100A8, RNF114, TNFRSF21, SBNO2, MRPS15, ACF, PDHB, IFRD2, BCS1L,
EFHD2, MEN1, CRYBB2, NUBP1, GABRR2, PIP5K1B, ADGRE3, QTRT2, KLHL29, NUBP2, QRICH1, SLC25A32, ZNF174, PRMT5, APOD, DGKD, TPCN1, API5, CSNK1E, RNF141, LRP1B, NDUFS8, GPR68, RPS13, RPA2,
MAN2C1
